GO term: leucyl-tRNA aminoacylation
Species: Xenopus tropicalis
Database: Gene Ontology annotations
Description: The process of coupling leucine to leucyl-tRNA, catalyzed by leucyl-tRNA synthetase. The leucyl-tRNA synthetase is a class-I synthetase. The activated amino acid is transferred to the 2'-OH group of a leucine-accetping tRNA. The 2'-O-aminoacyl-tRNA will ultimately migrate to the 3' position via transesterification.
Identifier: GO:0006429
Parent terms: is a tRNA aminoacylation for protein translation
Aspect: biological process
Evidence codes: IBA biological aspect of ancestor; IEA electronic annotation

Genes annotated directly (2):
- lars1 (leucyl-tRNA synthetase 1): acts upstream of or within, IEA | involved in, IBA
- lars2 (leucyl-tRNA synthetase 2): acts upstream of or within, IEA | involved in, IBA
